microRNA set: positive regulation of interleukin-4-dependent isotype switching to IgE isotypes (GO:2000572)
Species: Homo sapiens
Database: miEAA, GO Annotations indirect mature

microRNAs (9):
- hsa-miR-8485
- hsa-miR-3182
- hsa-miR-6869-5p
- hsa-miR-4682
- hsa-miR-3941
- hsa-miR-603
- hsa-miR-362-3p
- hsa-miR-4303
- hsa-miR-329-3p
